microRNA set: Tgfb3
Species: Mus musculus
Database: miEAA, miRTarBase mature

microRNAs (1):
mmu-miR-29b-3p
